# response to oxygen radical

Organism: Homo sapiens
Source: miEAA, miRPathDB GO Biological process mature

microRNAs (3):
hsa-miR-153-3p, hsa-miR-203a-3p, hsa-miR-490-5p
